MP_ABNORMAL_ADRENALINE_LEVEL
Mus musculus, MSigDB 2026.2.Mm, Mammalian Phenotype Ontology

aberrant concentration in the blood or tissues of this catecholamine hormone that stimulates the adrenergic receptors and that causes systemic vasoconstriction and gastrointestinal relaxation, stimulates the heart, and dilates bronchi and cerebral vessels

Exact source: MP:0003962

Members (30):
- Acvrl1 (activin A receptor, type II-like 1)
- Adcyap1 (adenylate cyclase activating polypeptide 1)
- Adipoq (adiponectin, C1Q and collagen domain containing)
- Agtr2 (angiotensin II receptor, type 2)
- Arrdc3 (arrestin domain containing 3)
- Bmal1 (basic helix-loop-helix ARNT like 1)
- C2cd5 (C2 calcium-dependent domain containing 5)
- Cacna1c (calcium channel, voltage-dependent, L type, alpha 1C subunit)
- Chga (chromogranin A)
- Chgb (chromogranin B)
- Crh (corticotropin releasing hormone)
- Cyp11a1 (cytochrome P450, family 11, subfamily a, polypeptide 1)
- Dbh (dopamine beta hydroxylase)
- Egln3 (egl-9 family hypoxia-inducible factor 3)
- Fto (FTO alpha-ketoglutarate dependent dioxygenase)
- Mc2r (melanocortin 2 receptor)
- Mrap2 (melanocortin 2 receptor accessory protein 2)
- Npas2 (neuronal PAS domain protein 2)
- Nppa (natriuretic peptide type A)
- Nr3c1 (nuclear receptor subfamily 3, group C, member 1)
- Pnmt (phenylethanolamine-N-methyltransferase)
- Pomc (pro-opiomelanocortin-alpha)
- Rims2 (regulating synaptic membrane exocytosis 2)
- Slc23a2 (solute carrier family 23 (nucleobase transporters), member 2)
- Slc6a2 (solute carrier family 6 (neurotransmitter transporter, noradrenalin), member 2)
- Th (tyrosine hydroxylase)
- Ube3a (ubiquitin protein ligase E3A)
- Vav2 (vav guanine nucleotide exchange factor 2)
- Vav3 (vav guanine nucleotide exchange factor 3)
- Vgf (VGF nerve growth factor inducible)
